Absent radius
Homo sapiens, Human Phenotype Ontology gene annotations

Missing radius bone associated with congenital failure of development.

Identifier: HP:0003974
Synonyms: absence of radius and ulna; Absent ossification/absence of radius; Aplasia of the radius; Missing outer large bone of forearm; Radial aplasia
Parent terms: is a Absent forearm bone; is a Aplasia/Hypoplasia of the radius
Child terms with annotated genes: Bilateral radial aplasia (3); Unilateral radial aplasia (2)

Genes with this phenotype in their diseases (25):
- CHD7 (chromodomain helicase DNA binding protein 7): CHARGE syndrome (OMIM:214800, occasional)
- CHN1 (chimerin 1): Duane retraction syndrome (ORPHA:233, occasional)
- DONSON (DNA replication fork stabilization factor DONSON): microcephaly-micromelia syndrome (OMIM:251230)
- ESCO2 (establishment of sister chromatid cohesion N-acetyltransferase 2): Roberts-SC phocomelia syndrome (OMIM:268300, 6/7)
- FAAP100 (FA core complex associated protein 100): Fanconi anemia complementation group X (OMIM:621258, 2/4)
- FANCA (FA complementation group A): Fanconi anemia complementation group A (OMIM:227650)
- FANCC (FA complementation group C): Fanconi anemia complementation group C (OMIM:227645, 1/3)
- FANCD2 (FA complementation group D2): Fanconi anemia complementation group D2 (OMIM:227646, 3/29)
- FANCE (FA complementation group E): Fanconi anemia complementation group E (OMIM:600901)
- FANCI (FA complementation group I): Fanconi anemia complementation group I (OMIM:609053, 1/1)
- FANCL (FA complementation group L): Fanconi anemia complementation group L (OMIM:614083, 3/3)
- FGFR2 (fibroblast growth factor receptor 2): LADD syndrome 1 (OMIM:149730)
- FLNB (filamin B): Atelosteogenesis type III (ORPHA:56305, occasional); Boomerang dysplasia (OMIM:112310)
- GLI3 (GLI family zinc finger 3): Isolated tibial hemimelia (ORPHA:93322, occasional)
- LMBR1 (limb development membrane protein 1): acheiropody (OMIM:200500, very frequent); Laurin-Sandrow syndrome (ORPHA:2378, frequent); laurin-Sandrow syndrome (OMIM:135750); 1 more
- MAFB (MAF bZIP transcription factor B): Duane retraction syndrome (ORPHA:233, occasional)
- RBM8A (RNA binding motif protein 8A): Thrombocytopenia-absent radius syndrome (ORPHA:3320, very frequent); thrombocytopenia-absent radius syndrome (OMIM:274000, 21/26)
- RECQL4 (RecQ like helicase 4): Baller-Gerold syndrome (OMIM:218600, 1/6)
- RIPK4 (receptor interacting serine/threonine kinase 4): Bartsocas-Papas syndrome 1 (OMIM:263650, 1/2)
- SALL4 (spalt like transcription factor 4): Duane retraction syndrome (ORPHA:233, occasional); Duane-radial ray syndrome (OMIM:607323)
- SF3B4 (splicing factor 3b subunit 4): Nager acrofacial dysostosis (OMIM:154400, 1/7)
- TBX3 (T-box transcription factor 3): ulnar-mammary syndrome (OMIM:181450)
- TBX5 (T-box transcription factor 5): Holt-Oram syndrome (OMIM:142900, 28/123)
- XRCC2 (X-ray repair cross complementing 2): Fanconi anemia complementation group U (OMIM:617247, 1/1)
- ZIC3 (Zic family zinc finger 3): VACTERL association, X-linked, with or without hydrocephalus (OMIM:314390)

Further genes annotated to more specific terms (3):
FANCB, RPL26, TRIO
